Organism: Mus musculus
Source: Enrichr library MGI Mammalian Phenotype Level 4 2024
Set type: genes associated with a phenotype
Resource: http://www.informatics.jax.org/

Genes (17):
Adam17, Adamts19, Anks6, Brd2, Egfr, Egr2, Eln, Foxc1, Hspg2, Idua, Myh10, Ntrk3, Prdm1, Prmt7, Rbpj, Tnf, Zfpm2

Gene list: Abnormal Aortic Valve Morphology MP:0002747
